# GOBP_POSITIVE_REGULATION_OF_MEMBRANE_POTENTIAL

Organism: Homo sapiens
Source: MSigDB 2026.2.Hs, GO biological process

positive regulation of membrane potential

Members (12):
NDUFC2, HNF1A, GLRX, SLC34A1, ANK3, UCN3, MFN1, VPS54, PRKN, BAD, GRIA1, VCP

Exact source: GO:0045838
